Organism: Homo sapiens
Source: Enrichr library Enrichr Users Contributed Lists 2020
Set type: gene lists contributed by users
Resource: https://maayanlab.cloud/Enrichr

Genes (1232):
DKK2, REM1, CD207, UBE2F, GATA2, DTL, RCAN1, EN1, CENPM, PI15, NCKAP1L, ARID3A, SYTL2, HDAC6, NXPH4, CHRDL2, RPGRIP1, STK11, SPARC, DOK1, PLEKHG5, ASGR1, OVGP1, DMBX1, PDE10A,
UGGT2, METRNL, WHR1, MAP2K2, PTPN14, KLHL40, MR1, PLPP7, CYGB, FOXC2, UFD1, SLC17A8, FBLN1, PRKCA, NOL12, ABCC5, PDLIM3, SPRY2, CYP11B2, MYL1, ESM1, SOCS2, TLR2, EIF2AK1, OPTC,
TMEM191B, SNX30, GORAB, REXO4, PRPF40B, ENO2, SLC12A8, GFRA1, PARL, LTV1, CFL2, SLC43A3, TMEM97, ARHGEF9, RGL1, GALNT16, COLEC12, UOX, SCRN2, PPP1R18, BMPER, EPHX1, FILIP1L, PMF1-BGLAP, FN1,
BCAT1, CBR3, GSTK1, ARL4D, SCN5A, NDUFS7, ARID5B, PDXDC1, MTCL1, SENP5, GRK5, BRDT, IGFBP6, ADAMTS14, FGF14, FGD1, TWF1, SNX4, GLUD1, HGF, CXCR4, SORBS3, NUDT9, ETV5, CEP97,
TMEFF2, SLX4, NUDT5, IL1R1, MPO, CREG1, SMTN, TTYH2, CACNA1I, STRIP2, BAIAP3, INSIG2, DESI2, EIF4A2, SFRP4, PPM1E, KLHL30, TM9SF1, ASPN, KCND1, CAVIN2, DHRS4, CSF2RB, PAX7, GPRC5B,
POLRMT, PWP1, NUF2, LPP, KLHDC9, MEF2D, ARL5C, IFT88, CETN2, SPARCL1, FBN1, TEF, INTS9, LCE3E, ARC, SERTAD4, BIN3, GREB1, GNB1L, BHLHE41, SNAI1, NAB2, FLNC, CPLX2, CHST2,
PPP1R7, EMILIN2, BMPR1A, EXT2, CLSTN3, S1PR3, COG3, TRAP1, CDH11, ABCA1, ATG14, TRIM55, ARHGAP31, MYOZ1, NFATC1, PLPP3, EBF1, BRINP3, RTL9, MYLK2, MYRF, FEZ1, PLOD3, RAB7B, NGF,
AP2A2, NSG1, ARL6, RAB34, SMPDL3A, TFAP4, TIMP3, POPDC3, ABI3, SCN1B, PDCD4, SLC29A1, DUSP10, SGCB, EPHB2, CREB3L1, EGR1, CFAP74, XXYLT1, WAS, PDK4, NID1, IL16, RRP7BP, STARD13,
EMC9, CLCN1, USP21, SYNPO, FHL1, LYNX1, TRIO, TMX4, IPCEF1, CHID1, MYOCOS, UXS1, JADE1, CEP19, IL33R, KIF21B, RUMY1, TSC22D1, THAP7, CASP6, ARSA, LTBP1, UMPS, MAPK4, PDE7B,
MRGPRF, UST, LBH, CCDC6, HOXB2, SH3BP2, FAH, CTDSP1, CPA1, UBE2L5, CD63, INPPL1, PDXK, MCHR1, SFMBT1, TGFBR3, CTSB, HOMEZ, GNA14, KHDRBS3, WDR53, SNAP29, RUSC1, PABPC3, ERGIC1,
METAP2, PI4KA, PTGIS, NAALAD2, EDNRA, MSS51, CUTA, WNT5B, RDH5, PAK1, SUMF1, PGAM2, FGF16, TANC2, LCE3D, PAPPA2, GJA1, TCN2, SYN3, M1AP, CD53, NOP9, TCAF2, VAX2, IFFO1,
LTA4H, BMP8B, SGTB, CHST11, HEY1, UPB1, ACSF2, KREMEN1, ARL4C, GLRX, P2RX6, DUSP14, BMP8A, CELF2, C3AR1, PDGFRB, KTN1, PIEZO2, APC2, TTC28, LAPTM4B, GNG2, LHFPL2, NUDT4, GUSB,
GDF7, HAUS4, SGTA, NT5DC3, TM4SF19, TXNRD2, ARHGAP39, ZDHHC8, TNNI3K, RRP7A, WBP4, TBC1D23, RUMY4, OGDH, NAA50, PDK2, TRAK2, PSPC1, PBDC1, ADARB1, CDADC1, NCAM1, ARNT2, ZMIZ1, TMBIM6,
GLRX2, PSMB8, SPEG, ADAMTSL1, DZIP1, OSR1, ITGB8, MOK, SYNGAP1, IFITM10, GNL3, ARF4, FAM13C, PPM1F, COL1A1, LGI3, ARSJ, SLC36A1, DAAM2, ZBTB20, IGFBP5, LYNX1-SLURP2, SCLY, CALHM5, ARHGAP28,
CAT, SSTR3, PIN4, CNNM2, IRS1, CNKSR3, GNS, TIMP2, FAM86B1, NCBP2, C1QTNF1, LDOC1, MYF5, LRRC74B, TCAF2C, SIPA1, SLC18B1, IMPACT, FBLN5, PALD1, MRPL40, SMURF2, EYA4, ANKMY1, SLC67A2,
CASP14, DESI1, IGFBP4, TSPAN15, SLC25A44, SLC61A1, CCDC38, RNF146, MATN2, MAP9, IMPDH1, CHRNA1, JPH4, BAG3, CEP295NL, PPIF, PXK, GALT, NTAN1, LIPM, ZBED5, PHYKPL, ACTA1, DES, SLC6A17,
DNM1, NAT14, FSTL1, CPA4, TMEM9, EEF1AKMT4, CARD6, KLHL41, WNK3, DDIT4L, RPS6KA2, RENBP, IGF2R, PHLDB2, EDIL3, SLC51B, ANKRD33B, RELT, FOXF2, PFDN2, LSP1, LNX1, NUCKS1, SERINC5, PIGF,
MCOLN2, GAS1, RSPH9, CYP26B1, BIN1, PCDHGB4, DENND4C, PIAS4, ENO4, FGGY, FAM171B, RBM24, LRP10, CHIC1, IGSF5, CD93, NOTCH2, HNRNPH2, FGF2, SLC51A, FIP1L1, DNAJA3, VIM, SYTL5, LCE3B,
ANGPTL2, SERHL2, TTC12, SLC25A45, BDKRB1, STAT6, ZBTB11, TOP1MT, PNKD, EEF2KMT, MYBPH, PRSS57, LRPAP1, QSOX1, BGN, RAB3IL1, NEK4, SRPX2, CRIM1, CD34, DLG5, LAS1L, FSTL3, BICC1, PTGER4,
CDK15, ATP1A3, ESPNL, SRXN1, TSR2, SEMA4F, GHR, SACK1A, FADS6, SLC22A17, POPDC2, MMD, POFUT4, PPT2, PLA2G2D, ITIH2, NTN1, ANTXR1, IL17RC, WDR18, IFT57, PDGFRA, AGPAT4, DBN1, LTC4S,
CPB1, PPP1R16A, KPNA1, COL5A1, LOX, LPIN3, TXNIP, SLC10A3, SUCLA2, COL1A2, LRRC15, FBLN2, KCTD11, HOXB3, MASP1, CMSS1, DNAJB11, ADGRA2, RCN1, ANK3, STK36, PDIA5, CAND1, CCDC93, GLA,
PLXNC1, FEZ2, HECTD2, LZTS3, SEMA6B, NHSL2, WNT2B, VWA8, DIO2, MAN2A1, CIT, MIA3, RGMA, SMOC1, PINX1, ZBTB2, IGFN1, NAA60, AP1G2, SLC19A1, CCDC42, CYP46A1, SGCE, MXRA7, HEG1,
TGFBI, EGR3, NTSR2, DPP7, LSG1, MICAL2, DUSP3, SLC16A10, CRYBB1, SUMO3, CDK18, SSC5D, DMPK, ABLIM3, METTL21A, IGFBP2, PRKCD, DPT, SCAMP3, ATG16L2, PBK, DLGAP2, SEMA5A, CAMK2A, GAREM2,
WIPF1, ITGBL1, CRYBA4, LGR4, VPS8, MORN4, ORMDL3, HOXB4, SEMA6D, DCN, CEND1, RFLNA, SMPD4, CASTOR3P, NRAP, SCN7A, TVP23A, OSTM1, RBP1, NCKAP5L, C2CD4C, GNG7, RSAD1, DOCK10, IGSF8,
COL27A1, SEMA3D, TMBIM4, DVL3, AIF1L, CXCL12, IPO4, PALM, SERINC4, PMM1, FBXW8, AP3M1, ANKRD55, FBXO45, RPH3A, ZHX3, MMGT1, TMEM186, AUTS2, COL6A3, VASH2, HDAC2, CD248, TXN2, IFT38,
PTGR1, WDR81, GPAA1, CD164, CFAP36, UBALD1, PPARG, FAM234A, SPATA18, SULF2, TAP2, LOXHD1, ENPP1, FZD7, SERHL, KCNN1, NOD1, JDP2, CSF1R, PBX3, ST6GALNAC4, LIX1, CCND3, NAGPA, YEATS2,
TRAM1L1, TBC1D4, MYH1, HMBOX1, EBF3, L3MBTL3, MLC1, RNASEH2B, CHRND, SNHG11, ASAP3, FIBIN, POFUT2, DDX21, MYSM1, KLHL22, ASCC2, FNDC5, VEGFD, LRRC73, IL13RA1, HSPD1, DCBLD2, OLFML3, TSHZ3,
CDH2, NRM, DUSP1, GRIA1, SULF1, STK16, UBE2L3, BTD, MESD, NSUN7, PPIL4, IGSF10, NEB, BUB3, CLBA1, RTL3, TCF7, SH3GLB1, FPGT-TNNI3K, USP54, MECOM, NPAS2, GLUD2, CPT1C, EVI2A,
SAMD8, GCC2, CAPN7, RANBP1, SOCS1, RFC2, GPNMB, GTPBP8, NFIC, ACVR1C, ECM1, TSPAN5, KAT6B, ITM2C, ADCY7, PYCR2, CCDC80, PRR7, MAPK1IP1L, IL4, RGCC, PYGO1, MTUS1, MEDAG, RHOBTB2,
NCLN, TMEM109, TNIP2, C1QTNF3, ADAM19, HSPA12A, GREM1, ITGA7, CD200, GGCT, SLC39A14, SERPIND1, PTPN1, RTN2, YWHAG, TOR1B, ADRA1D, ADRA2A, GFPT2, LCE3C, RRN3, RAPSN, ACTR8, ARHGAP22, FGL2,
CAPN10, DDAH1, TBC1D9B, EIF4EBP2, ACTR1B, TM2D1, HS2ST1, GCNT4, HVCN1, CACNA2D1, EHHADH, TMEM127, ALDH1L2, SPP1, SELP, IL33, CDH15, LRRC58, BMP1, P2RX7, RTN4, JUN, KLF16, CDC45, PMF1,
COPS9, MYPOP, UROC1, RSL1D1, CPNE4, MCM6, GMPPA, LOXL3, CNPY4, DAD1, PDE1C, SPOP, CS, PCDH19, EGFLAM, DHRS4L1, CLMP, NEMP1, ENC1, SGK1, ADAMTS6, MUSTN1, ARHGAP29, GML, CRIPT,
NAA30, STAT5A, UGDH, PTP4A3, ANKRD46, GPC1, TIMP1, DEGS1, SEC61A2, FAM117A, LARP1, GPR153, KATNAL2, UCK2, UGCG, CSRP2, USP2, CPEB3, SEMA7A, ALG3, KNSTRN, SYNPO2L, ADGRG1, NOTCH4, SLC35A2,
COA5, LRRC20, PCNP, SF3A2, COL24A1, MAPRE3, NCBP2L, TNK2, NR1H4, HSPA4, ENPP3, PLAT, REP15, GPRIN3, PLCE1, KCNQ4, SLC36A3, DHTKD1, SLC38A12, ACE, ESD, DUSP2, NR1H3, RBMX, VDAC2,
TNFSF11, DOC2B, TSPAN4, GPALPP1, TRIL, NR1D2, SFRP2, SGPL1, AS3MT, MSI2, MN1, GRM1, LEFTY1, RHOQ, ADGRA3, ZYX, PRRT4, ELMO1, COPS8, OSBPL11, STEAP3, TRMT2A, TRABD2B, ATG3, SIRPA,
SH3BGRL3, ARHGAP24, DCBLD1, PRR3, PLA2G5, ZCCHC24, EVC, OPA1, CDH23, TBCCD1, PDE1A, THBS2, CSDC2, NCOR2, EAF1, TMEM182, MRPL42, DIAPH3, PIP4P1, AHCYL1, RASL12, RNF168, PELI2, ASB5, PNPLA7,
TMEM45A, EHBP1, IFITM2, CCDC141, RAB2B, MMP2, APEX1, CCNYL1, TMC3, MED15, LGALS3, TSEN15, PCYT1A, MINDY4, ADI1, ESX1, TMEM41A, MRC2, EQTN, EXT1, MYOD1, LPL, CARMIL3, LIPH, OTOGL,
RGS2, TSPAN18, NDUFA10, PHOX2A, CHP1, ARMC9, SLC7A4, C5AR1, GP5, CCNE1, NDC1, ERMP1, PSME2, HDAC8, PBXIP1, COMT, HTR2A, CAMK2G, POLR2F, SLC39A10, PKD2, YPEL5, SEMA4C, GPR119, DNM1L,
PDE3B, SALL2, TCF4, GDF11, MAP3K7CL, FAM13A, LCE3A, THG1L, PLAU, MEST, ANGPTL7, SHMT2, GPR135, MID1, CLEC16A, DUSP13B, ABCF3, TCF7L2, PRRX1, NUBP2, G0S2, ARMCX6, TGM2, SMARCA2, EEF1AKMT3,
EMX2, CTDSP2, GMFB, SPPL2B, HSPB7, SNAP47, XIRP1, SLC41A1, BYSL, YPEL2, PDXDC2P, ADAMTS2, LATS2, HBS1L, NEDD8, NDUFB10, APOD, CKAP4, LRRC24, NT5DC2, OXA1L, PHF19, SYDE1, MIDN, POGLUT1,
HHIPL2, AWAT2, RUNX2, PAX6, ABCA9, FGFR1, PPP3R1, LYST, SSH1, CHPF, UGP2, SLC1A6, TMPRSS7, CFH, CRABP2, AGPAT1, CEP85L, CCDC8, GPR37L1, RUMY3, TSN, ITPR2, PLEKHO1, DIS3, AP1B1,
DUSP23, TPST2, MED4, FBXL13, TMEM260, PPP2R2A, LAMA2, TPST1, FYTTD1, PCDHGC5, CEMIP, PLCB4, CD81, HHIPL1, SERPINE1, TPCN2, RHPN1, ABCC1, GRN, EXO1, LRP4, SARDH, APBB1IP, CFAP61, ZC3H13,
ANO5, VGLL2, R3HCC1, DISP2, HABP2, PRR9, CLCN2, OSBP2, ROGDI, POLR3A, CATIP, NUBP1, DPY19L3, ADGRA1, AEBP1, MILR1, MFAP5, GTF3C6, ST8SIA2, SERPINF1, PLXNA2, TSPAN6, FAM131B, IL17RD, PCK2,
SMPD2, ESCO2, CFAP70, ZSWIM8, STAC2, EIF4G1, ABHD10, IFITM3, NTRK3, TMEM185A, ANPEP, IQCK, IKBIP, CARHSP1, BLK, ST3GAL1, HMMR, HNRNPAB, PLA2G2E, RFC4, ATP13A3, DMP1, HFE, FARP1, ASPG,
TTN, SYT6, PDE12, VASN, MYMK, MAN1C1, TGM5, CD82, NCALD, DRC9, RUMY2, CSF1, PABPC1, PMM2, LURAP1L, JMJD8, CHST15, SLC39A8, XPR1, INMT, CTSA, CSGALNACT1, KLHL13, BCL6B, ADORA2B,
DRP2, CDIP1, DISP1, DHRS4L2, BTLA, POPDC1, RRN3P2, BEAN1, DDR2, COMTD1, TCEAL1, MPP2, TMEM169, TRDN, TAOK3, CNPY3, NFIA, LLPH, TNNT3, GAS2L1, KLHDC8A, ACKR3, TCF19, LRP1, GATA6,
GPX3, CCNYL2, CFAP44, POSTN, PSAP, PDRG1, EDA2R, LAX1, SHISA4, ACAP2, ITGA5, ADO, MRO, PDGFC, TNS1, SIM2, MPHOSPH8, ESS2, TMEM191C, CYS1, HTR2B, SACS, SLC7A7, SNRPF, RRBP1,
AKAP11, GLRB, KIF6, ASB17, VCAM1, TAGLN3, SOCS5, EMP3, SENP2, DNAJB12, GNA11, ITGB5, MKNK2, CACNB1, NIFK, MYOG, PTK2B, CABIN1, CYP11B1, CASTOR2, SOX9, DGCR2, TRIM66, PARVB, TRIM2,
LRRC17, VTN, DACT1, NCOA4, NEK10, DNAH10, NLGN2, LCLAT1, FAM86B2, CCNYL3, PHYHIPL, SLC8A1, ZC3H7A, MSRB1, SLC25A37, ERCC4, BORA, ANGPT4, HIRA, AAMP, PA2G4, ELFN1, SHC2, PDE4D, RAB23,
EMILIN1, GMPR2, ALOX5, FBXO40, PIWIL4, APOL6, BNC2

Gene list: ROC1 upregs
